# diacylglycerol O-acyltransferase activity

Organism: Schizosaccharomyces pombe
Source: Gene Ontology annotations
Aspect: molecular function
Evidence codes: IBA biological aspect of ancestor; IEA electronic annotation; IMP mutant phenotype

Catalysis of the reaction: acyl-CoA + 1,2-diacylglycerol = CoA + triacylglycerol.

Genes annotated directly (1):
- dga1 (diacylglycerol O-acyltransferase Dga1): enables, IMP PMID:12963726; IEA; IBA

Identifier: GO:0004144
Parent terms: is a acylglycerol O-acyltransferase activity
